Organism: Aspergillus nidulans FGSC A4
Source: Gene Ontology annotations
Aspect: biological process
Evidence codes: IEA electronic annotation

Genes annotated directly (1):
- clf1 (protein clf1): involved in, IEA

GO term: cis assembly of pre-catalytic spliceosome
Assembly of a spliceosomal complex containing the intact pre-mRNA and all of the spliceosomal snRNPs. This occurs when the tri-snRNP associates with the pre-mRNA and associated snRNPs in an ATP-dependent manner.
Identifier: GO:0000354
Parent terms: is a protein-RNA complex assembly; part of spliceosomal complex assembly; part of mRNA cis splicing, via spliceosome
